microRNA set: Hnf4g
Species: Mus musculus
Database: miEAA, TransmiR Transcription factors precursor

microRNAs (52):
mmu-let-7b, mmu-let-7c-2, mmu-let-7g, mmu-mir-101c, mmu-mir-103-2, mmu-mir-106b, mmu-mir-1191a, mmu-mir-12184, mmu-mir-192, mmu-mir-1932, mmu-mir-194-2, mmu-mir-1968, mmu-mir-203, mmu-mir-203b, mmu-mir-25, mmu-mir-28a, mmu-mir-29b-2, mmu-mir-29c, mmu-mir-3079, mmu-mir-3095, mmu-mir-3103, mmu-mir-3473e, mmu-mir-3968, mmu-mir-5104, mmu-mir-5615-2,
mmu-mir-5620, mmu-mir-6236, mmu-mir-6349, mmu-mir-6371, mmu-mir-6374, mmu-mir-6398, mmu-mir-677, mmu-mir-6909, mmu-mir-6917, mmu-mir-6928, mmu-mir-6933, mmu-mir-6940, mmu-mir-6955, mmu-mir-6972, mmu-mir-6987, mmu-mir-7001, mmu-mir-7011, mmu-mir-7019, mmu-mir-7031, mmu-mir-7085, mmu-mir-7240, mmu-mir-7650, mmu-mir-7661, mmu-mir-8097, mmu-mir-8107,
mmu-mir-8120, mmu-mir-93
